Organism: Homo sapiens
Source: Harmonizome dataset Pathway Commons Protein-Protein Interactions
Set type: interacting protein
Association: protein-protein associations from low-throughput or high-throughput protein-protein interaction data
Measurement: association by data aggregation

Genes (2814):
A1CF, A2ML1, AAR2, AARS1, AASS, ABCB7, ABCD1, ABCE1, ABCF1, ABCF3, ABI1, ABR, ABT1, ACACA, ACADVL, ACAP2, ACAT1, ACBD5, ACIN1, ACLY, ACO2, ACOT11, ACOT13, ACOT8, ACOT9,
ACP1, ACSF2, ACSL3, ACSL5, ACSM3, ACTA1, ACTB, ACTBL2, ACTC1, ACTG1, ACTG2, ACTL6A, ACTN1, ACTN2, ACTN3, ACTN4, ACTR1A, ACTR2, ACTR3, ADAM10, ADAMTSL4, ADAP1, ADAR, ADD1, ADD3,
ADISSP, ADK, ADNP, ADRM1, AFDN, AFG2A, AFG2B, AFG3L2, AGBL1, AGER, AGK, AGO1, AGO3, AGPAT5, AGPS, AHCY, AHNAK, AIDA, AIFM1, AIMP1, AIMP2, AIP, AK2, AKAP1, AKAP11,
AKAP8, AKAP8L, AKAP9, AKR1C1, AKR7A2, AKT1, AKT1S1, ALAD, ALDH18A1, ALDH1B1, ALDH1L2, ALDH2, ALDH7A1, ALDOA, ALKBH7, ALYREF, AMOT, AMOTL1, AMOTL2, ANAPC1, ANAPC2, ANAPC4, ANAPC7, ANKFY1, ANKHD1,
ANKRD11, ANKRD17, ANLN, ANP32A, ANP32B, ANXA1, ANXA11, ANXA2, ANXA3, ANXA4, ANXA5, ANXA6, ANXA7, ANXA8, ANXA8L1, ANXA9, AP1B1, AP1G1, AP1M2, AP1S1, AP2A1, AP2A2, AP2B1, AP2M1, AP2S1,
AP3B1, AP3D1, AP3M1, AP3S1, APAF1, APBB1IP, APEH, APEX1, API5, APOBEC3C, APOE, APPL2, APRT, AQR, ARAF, ARAP1, ARAP3, ARCN1, ARF1, ARF3, ARF4, ARF5, ARF6, ARFGEF1, ARFGEF2,
ARFGEF3, ARFIP1, ARFRP1, ARGLU1, ARHGAP1, ARHGAP12, ARHGAP17, ARHGAP18, ARHGAP20, ARHGAP35, ARHGAP4, ARHGAP8, ARHGDIB, ARHGEF1, ARHGEF10L, ARHGEF2, ARHGEF26, ARHGEF7, ARID1A, ARL1, ARL15, ARL2, ARL5A, ARL6IP1, ARL8A,
ARL8B, ARNT, ARPC3, ARPC4, ARRB1, ARSB, ASAH1, ASAP1, ASAP2, ASF1A, ASNS, ASPH, ASPSCR1, ASS1, ATAD1, ATAD3A, ATAD3C, ATG3, ATG5, ATG7, ATIC, ATL3, ATM, ATP1A1, ATP1A2,
ATP1A3, ATP1A4, ATP2A1, ATP2A2, ATP2A3, ATP2B1, ATP2B2, ATP2B3, ATP2B4, ATP4A, ATP5F1A, ATP5F1B, ATP5F1C, ATP5F1D, ATP5ME, ATP5MF, ATP5PB, ATP5PD, ATP6V0C, ATP6V0D1, ATP6V1A, ATP6V1B2, ATP6V1C1, ATP6V1C2, ATP6V1D,
ATP6V1E1, ATP6V1G1, ATP6V1H, ATP9A, ATR, ATRX, ATXN10, ATXN2L, AUH, AURKA, AURKB, AXIN1, AXIN2, AZGP1, B3GAT3, BABAM1, BABAM2, BAD, BAG2, BAG6, BAIAP2, BASP1, BAX, BAZ1A, BAZ1B,
BCAP29, BCAP31, BCAS2, BCCIP, BCL2, BCL2L1, BCL2L2-PABPN1, BCL7C, BCLAF1, BCR, BET1, BHLHE40, BID, BIN1, BLM, BLOC1S1, BLOC1S2, BLOC1S4, BLOC1S5, BLOC1S6, BLVRB, BMP2K, BNIP1, BOLA2, BRCA1,
BRD2, BRD4, BRD7, BRD8, BRI3BP, BRIX1, BROX, BSG, BTAF1, BTBD10, BUB1, BUB1B, BUB3, BUD23, BUD31, BYSL, BZW1, BZW2, C11ORF48, C19orf53, C1orf35, C1QA, C1QBP, CA2, CAB39,
CACYBP, CAD, CADPS2, CALM1, CALR, CAMK2D, CAMSAP3, CAND1, CANX, CAP1, CAPG, CAPN1, CAPN2, CAPNS1, CAPRIN1, CAPZA1, CAPZA2, CAPZB, CARD10, CARD9, CARS1, CASK, CASP10, CAT, CAV1,
CAVIN1, CAVIN3, CBL, CBLB, CBX3, CBX5, CCAR1, CCDC124, CCDC181, CCDC50, CCDC6, CCDC8, CCDC85B, CCDC85C, CCDC86, CCDC88C, CCN1, CCNA1, CCNA2, CCNB1, CCNB2, CCND1, CCND3, CCNO, CCNT1,
CCT2, CCT3, CCT4, CCT5, CCT6A, CCT7, CCT8, CD2AP, CD2BP2, CD46, CD9, CDC16, CDC20, CDC23, CDC25C, CDC27, CDC37, CDC42, CDC42BPB, CDC42BPG, CDC42SE2, CDC5L, CDC73, CDCA2, CDH1,
CDIPT, CDK1, CDK11A, CDK12, CDK17, CDK2, CDK2AP1, CDK3, CDK4, CDK5, CDK9, CDKN1B, CDKN1C, CDKN2AIP, CELF1, CELF2, CENPE, CENPV, CEP126, CEP170, CEP192, CEPT1, CFL1, CHCHD1, CHCHD2,
CHCHD3, CHCHD6, CHD1L, CHD3, CHD4, CHD7, CHD8, CHEK1, CHERP, CHI3L1, CHLSN, CHMP1A, CHMP1B, CHMP2A, CHMP4B, CHMP5, CHMP6, CHP1, CHTF18, CHUK, CIB1, CIRBP, CISD2, CKAP4, CKAP5,
CKB, CKS1B, CKS2, CLASP1, CLASP2, CLCN2, CLCN7, CLGN, CLIC1, CLIC2, CLIC5, CLINT1, CLN5, CLNS1A, CLP1, CLPB, CLTA, CLTB, CLTC, CMAS, CNBP, CNN2, CNOT1, CNOT10, CNOT11,
CNOT12, CNOT3, CNOT9, CNP, CNPY3, CNST, CNTN1, COASY, COBLL1, COG3, COG4, COG5, COL17A1, COLGALT1, COMMD3, COMMD5, COMT, COPA, COPB1, COPB2, COPE, COPG1, COPG2, COPS3, COPS5,
COPS6, COPZ1, CORO1B, CORO1C, CORO7, CPLX1, CPNE1, CPNE3, CPS1, CPSF1, CPSF2, CPSF3, CPSF4, CPSF6, CPSF7, CPT1A, CPVL, CREB1, CRK, CRKL, CRYBG1, CSDE1, CSE1L, CSK, CSMD1,
CSNK1A1, CSNK1D, CSNK1E, CSNK2A1, CSNK2A2, CSNK2B, CSRNP1, CSRNP2, CSRNP3, CSRP1, CSTA, CSTF1, CSTF2, CSTF3, CTDP1, CTNNA1, CTNNB1, CTNND1, CTPS1, CTPS2, CTSA, CTSD, CTSH, CTTN, CUEDC2,
CUL1, CUL3, CUL4A, CUL4B, CUX1, CWC15, CWF19L1, CXXC1, CYCS, CYFIP1, CYFIP2, CYRIA, CYRIB, CYTH1, CYTH2, CYTH3, DAB2, DAP3, DARS1, DARS2, DAZAP1, DBN1, DBR1, DCAF1, DCTN1,
DCTN2, DCTN3, DCX, DDA1, DDB1, DDOST, DDRGK1, DDX1, DDX17, DDX18, DDX19A, DDX19B, DDX20, DDX21, DDX23, DDX27, DDX31, DDX39A, DDX39B, DDX3X, DDX3Y, DDX41, DDX42, DDX46, DDX47,
DDX5, DDX50, DDX52, DDX54, DDX55, DDX56, DDX6, DEAF1, DECR1, DEK, DEPDC7, DGKK, DGKQ, DHCR24, DHCR7, DHRS2, DHX15, DHX16, DHX30, DHX38, DHX57, DHX8, DHX9, DIAPH1, DIAPH3,
DIDO1, DIMT1, DIS3, DKC1, DLD, DLG2, DLG3, DLST, DMAP1, DNAAF10, DNAH2, DNAI7, DNAJA1, DNAJA2, DNAJA3, DNAJB1, DNAJB11, DNAJB6, DNAJC13, DNAJC7, DNAJC9, DNM1, DNM1L, DNM2, DNM3,
DNMBP, DNMT1, DOCK1, DOCK2, DOCK4, DOCK5, DOCK6, DOCK7, DOCK8, DOP1B, DPF2, DPM1, DPY30, DPYSL2, DRG1, DRP2, DSP, DST, DSTN, DTNBP1, DTYMK, DUS3L, DUSP23, DUSP3, DVL1,
DVL2, DVL3, DYNC1H1, DYNC1I2, DYNC1LI1, DYNC1LI2, DYNLL1, DYNLRB1, DYNLT4, DZIP3, EBNA1BP2, ECPAS, ECSIT, ECT2, EDC4, EDIL3, EED, EEF1A1, EEF1A1P5, EEF1A2, EEF1B2, EEF1D, EEF1E1, EEF1G, EEF2,
EEFSEC, EFTUD2, EGFR, EHD1, EHD4, EHHADH, EHMT1, EIF2AK2, EIF2B1, EIF2B2, EIF2B3, EIF2B4, EIF2B5, EIF2D, EIF2S1, EIF2S2, EIF2S3, EIF3A, EIF3B, EIF3C, EIF3CL, EIF3D, EIF3E, EIF3F, EIF3G,
EIF3H, EIF3I, EIF3K, EIF3L, EIF3M, EIF4A1, EIF4A2, EIF4A3, EIF4B, EIF4E, EIF4EBP3, EIF4ENIF1, EIF4G1, EIF4G2, EIF4G3, EIF4H, EIF5, EIF5A, EIF5A2, EIF5AL1, EIF5B, ELAVL1, ELF2, ELFN1, ELFN2,
ELL, ELMO2, ELMO3, ELP1, EMD, EMG1, EML4, ENAH, ENO1, ENO2, EP400, EPB41, EPB41L2, EPB41L3, EPB41L5, EPCAM, EPHA2, EPHB2, EPN1, EPPK1, EPRS1, EPS15, EPS15L1, EPS8, EPS8L2,
EPS8L3, ERAL1, ERAP1, ERBB3, ERBIN, ERCC1, ERCC3, ERCC6L, ERGIC1, ERGIC2, ERGIC3, ERH, ERI1, ERLIN1, ERLIN2, ERP44, ERRFI1, ESD, ESF1, ESPL1, ESR1, ESYT1, ESYT2, ETF1, ETFA,
ETHE1, ETV6, EWSR1, EXOC1, EXOC2, EXOC3, EXOC4, EXOC5, EXOC6, EXOC7, EXOC8, EXOSC10, EXOSC4, EXOSC5, EXOSC6, EXPH5, EZR, FAF1, FAF2, FAM120A, FAM151B, FANCD2, FANCI, FAR1, FAR2,
FARP1, FARSB, FASN, FASTKD2, FAU, FBL, FBXW7, FBXW8, FCSK, FDFT1, FEN1, FERMT1, FERMT3, FGD3, FGD4, FGD6, FGFBP1, FHOD1, FIG4, FIP1L1, FKBP15, FKBP4, FKBP8, FLII, FLNA,
FLNB, FLNC, FLOT1, FLOT2, FMR1, FN1, FNBP1L, FNTA, FOLR1, FRAT1, FRAT2, FRMPD3, FRMPD4, FRS2, FSCN1, FTSJ3, FUBP1, FUBP3, FUS, FXR1, FXYD1, FYTTD1, G3BP1, G3BP2, G6PD,
GAA, GAB1, GAB2, GADD45GIP1, GALC, GALE, GALK1, GANAB, GAPDH, GAPVD1, GAR1, GAREM1, GAREM2, GARS1, GART, GATAD2A, GATAD2B, GBA1, GBF1, GCDH, GCN1, GDI2, GEMIN4, GEMIN5, GEMIN6,
GFPT1, GFPT2, GGCT, GIGYF2, GIT1, GLIPR1L2, GLRX3, GLUD1, GLYR1, GM2A, GMPS, GNA11, GNA12, GNA13, GNA14, GNAI1, GNAI2, GNAI3, GNAL, GNAO1, GNAQ, GNAS, GNAT3, GNB1, GNB1L,
GNB2, GNB3, GNB4, GNL2, GNL3, GNPAT, GOLGA2, GOLGA7, GOLGB1, GOLIM4, GOLPH3, GOLPH3L, GOLT1B, GOPC, GOSR1, GOSR2, GP1BB, GPA33, GPATCH2, GPC4, GPKOW, GPR12, GPRC5A, GPS2, GRB2,
GRIA1, GRIN2B, GRIPAP1, GRK2, GRK3, GRTP1, GRWD1, GRXCR1, GSDME, GSK3B, GSKIP, GSN, GSPT1, GSTK1, GSTO1, GSTP1, GTF2B, GTF2E2, GTF2I, GTF3C1, GTF3C2, GTF3C3, GTF3C4, GTF3C5, GTPBP1,
GTPBP10, GTPBP4, GUF1, GULP1, GVINP1, H1-0, H1-1, H1-10, H1-2, H1-3, H1-4, H1-5, H1-6, H2AC1, H2AC7, H2AJ, H2AX, H2AZ2, H2BC11, H2BC12L, H2BC13, H2BC15, H2BC21, H2BC7, H3-3A,
H3-4, H4C6, HACD3, HACL2, HADHA, HADHB, HARS1, HASPIN, HAT1, HAUS1, HAUS3, HAUS7, HAX1, HBA2, HBE1, HBG1, HBG2, HBS1L, HBZ, HCFC1, HDAC1, HDAC2, HDAC5, HDLBP, HEATR1,
HEATR3, HELLS, HEXIM1, HEXIM2, HEYL, HGS, HIC2, HIGD1A, HIP1, HIP1R, HIRA, HK2, HKDC1, HLA-A, HLA-B, HLA-C, HLA-H, HLTF, HMGA1, HMGB1, HMGB2, HMGB3, HNF4A, HNRNPA0, HNRNPA1,
HNRNPA1L2, HNRNPA2B1, HNRNPA3, HNRNPAB, HNRNPC, HNRNPD, HNRNPDL, HNRNPF, HNRNPH1, HNRNPH2, HNRNPH3, HNRNPK, HNRNPL, HNRNPLL, HNRNPM, HNRNPR, HNRNPU, HNRNPUL1, HNRNPUL2, HOOK1, HOOK2, HP1BP3, HPSE, HS2ST1, HSD17B10,
HSD17B4, HSDL2, HSP90AA1, HSP90AA2P, HSP90AA4P, HSP90AB1, HSP90AB2P, HSP90AB4P, HSP90B1, HSPA12A, HSPA1B, HSPA4, HSPA4L, HSPA5, HSPA6, HSPA8, HSPA9, HSPB1, HSPD1, HSPE1, HSPG2, HSPH1, HTATSF1, HTR7, HTT,
HUNK, HUWE1, HYDIN, HYOU1, IARS1, IBTK, ID2, IDE, IDH1, IDH2, IDH3A, IDH3B, IDH3G, IDI1, IFI16, IFRD1, IGF2BP1, IGF2BP2, IGF2BP3, IGF2R, IGHG1, IK, IKBIP, IKBKB, IKBKG,
ILF2, ILF3, ILK, ILKAP, IMMT, IMP3, IMPDH2, INA, INPPL1, INTS1, INTS12, INTS13, INTS3, INTS6, INTS8, IPCEF1, IPO13, IPO4, IPO5, IPO7, IPO8, IPO9, IQGAP1, IQGAP2, IQGAP3,
IRAK1, IRF9, IRS1, IRS2, IRS4, IST1, ITCH, ITGA4, ITGA5, ITGA6, ITGAV, ITGB1, ITGB2, ITGB4, ITPK1, ITPR3, ITSN2, JAK1, JPH3, JUP, KANK1, KANK2, KANSL1, KARS1, KCMF1,
KCNK10, KCNQ1, KCTD12, KCTD20, KDM1A, KDM5B, KHDRBS1, KHSRP, KIDINS220, KIF11, KIF13A, KIF13B, KIF18A, KIF1A, KIF20B, KIF21A, KIF24, KIF27, KIF2A, KIF2C, KIF4A, KIF5A, KIF5B, KIF5C, KIFBP,
KIFC1, KIRREL1, KLC1, KLC2, KLC4, KMT2D, KMT2E, KMT5C, KNL1, KNTC1, KPNA1, KPNA2, KPNA4, KPNB1, KRAS, KRT1, KRT10, KRT16, KRT18, KRT19, KRT2, KRT31, KRT5, KRT6A, KRT8,
KRT9, KTI12, KTN1, LACTB, LAD1, LAMP1, LAMP2, LAMTOR3, LANCL1, LARP1, LARP4, LARS1, LAS1L, LASP1, LATS1, LBR, LCP1, LDHA, LDHB, LDLRAP1, LEMD3, LENG9, LGALS1, LGALS3, LGALS4,
LGMN, LGR5, LIG3, LIMS1, LIN7C, LLGL2, LMAN2, LMNA, LMNB1, LMO7, LMTK1, LMTK2, LMTK3, LONP1, LPCAT1, LPCAT2, LPIN2, LRBA, LRCH2, LRCH4, LRP10, LRPPRC, LRRC1, LRRC40, LRRC47,
LRRC59, LRRC8C, LRWD1, LSG1, LSM1, LSM12, LSM14A, LSM14B, LSM2, LSM3, LSM6, LSM7, LUC7L, LUC7L2, LUC7L3, LUZP2, LYAR, LYN, LYPLA1, LYPLA2, LYZ, M6PR, MACF1, MACROD1, MACROH2A1,
MAD1L1, MAD2L1, MAFG, MAGED2, MAGEE2, MAL2, MAMDC2, MAP1B, MAP1S, MAP2K2, MAP2K3, MAP2K4, MAP2K7, MAP3K3, MAP4, MAP4K3, MAP4K4, MAP4K5, MAP7, MAPK1, MAPK13, MAPK14, MAPK3, MAPK7, MAPK8,
MAPK8IP3, MAPKAP1, MAPKAPK2, MAPKAPK3, MAPRE1, MARCKS, MARCKSL1, MARF1, MARK2, MARS1, MAT2B, MATR3, MAX, MBD3, MBNL1, MCM2, MCM3, MCM4, MCM5, MCM6, MCM7, MCMBP, MDC1, MDH2, MDM4,
MDN1, ME2, MED1, MED12, MED12L, MED16, MED4, MELK, MEMO1, METTL13, MFAP4, MGME1, MICU1, MIDEAS, MIF, MIIP, MISP, MKI67, MLH1, MLKL, MMS19, MOB1B, MOGS, MON2, MORF4L1,
MORF4L2, MOSPD2, MPDZ, MPHOSPH10, MPP1, MPP2, MRE11, MRM1, MRPL11, MRPL12, MRPL13, MRPL17, MRPL19, MRPL43, MRPL48, MRPL9, MRPS11, MRPS12, MRPS14, MRPS16, MRPS18B, MRPS18C, MRPS2, MRPS22, MRPS23,
MRPS27, MRPS28, MRPS31, MRPS34, MRPS35, MRPS6, MRPS7, MRPS9, MRTO4, MSH2, MSH3, MSH6, MSN, MST1R, MTA2, MTA3, MTDH, MTFMT, MTHFD1, MTOR, MTREX, MVB12A, MVP, MX1, MYBBP1A,
MYC, MYCBP, MYH10, MYH14, MYH9, MYL12A, MYL12B, MYL4, MYL6, MYL6B, MYLK2, MYO15B, MYO16, MYO18A, MYO1B, MYO1C, MYO1D, MYO1E, MYO1F, MYO5C, MYO6, MYO7B, MYO9A, MYO9B, MYOF,
NAA15, NAA38, NAAA, NACA, NACC1, NAGLU, NAP1L1, NAPA, NAPG, NARS1, NASP, NAT10, NBN, NCAM1, NCAPD2, NCAPD3, NCAPG, NCAPH, NCBP1, NCKAP1, NCKAP1L, NCOR1, NCOR2, NCSTN, NDC80,
NDE1, NDEL1, NDP, NDUFA2, NDUFA5, NDUFA8, NDUFA9, NDUFS1, NDUFS2, NDUFS3, NDUFV2, NECAP2, NEDD1, NEK2, NEK6, NEK9, NELFA, NELFB, NELFCD, NELFE, NEU1, NEXN, NF1, NF2, NFATC2IP,
NFIC, NFKB2, NHERF2, NHP2, NIBAN1, NIBAN2, NIPBL, NIPSNAP1, NIPSNAP2, NISCH, NKIRAS2, NME1, NME2, NMT1, NOA1, NOB1, NOC2L, NOC3L, NOC4L, NOLC1, NOM1, NOMO1, NONO, NOP14, NOP16,
NOP2, NOP53, NOP56, NOP58, NOP9, NPLOC4, NPM1, NQO1, NQO2, NR2C2, NR2F2, NR2F6, NRAS, NRBP1, NRDC, NRG1, NSDHL, NSF, NSMCE3, NSUN2, NSUN5, NTPCR, NUCLEOLIN, NUDC, NUDT21,
NUDT4, NUF2, NUMA1, NUP107, NUP133, NUP153, NUP155, NUP188, NUP205, NUP210, NUP214, NUP37, NUP50, NUP93, NUSAP1, NXF1, OAT, OBSL1, ODR4, OFD1, OGDH, OGDHL, OGT, OLA1, OPLAH,
ORC2, ORC3, ORC5, OSBP, OSBPL10, OSBPL11, OSBPL3, OSBPL8, OTULINL, OXSR1, P4HA1, P4HB, PA2G4, PABPC1, PABPC3, PABPC4, PABPN1, PACSIN2, PAFAH1B1, PAFAH1B2, PAFAH1B3, PAICS, PAK1, PAK4, PALM2AKAP2,
PALS1, PARD3, PARP1, PARP4, PARVA, PARVB, PATJ, PAXIP1, PBRM1, PBXIP1, PCBP1, PCBP2, PCBP3, PCDH11X, PCDH7, PCF11, PCIF1, PCM1, PCMT1, PCNA, PCNT, PCTP, PCYOX1, PDAP1, PDCD10,
PDCD4, PDCD5, PDCD6, PDCD6IP, PDF, PDHA1, PDHB, PDIA6, PDLIM5, PDLIM7, PDRG1, PDS5A, PDS5B, PDZD8, PECR, PEG10, PEG3, PELO, PELP1, PES1, PFDN2, PFDN6, PFKL, PFKM, PFKP,
PFN1, PGAM1, PGAM2, PGAM4, PGAM5, PGD, PGGT1B, PGK1, PHACTR1, PHACTR3, PHACTR4, PHB1, PHB2, PHC1, PHF5A, PHGDH, PHLDA2, PHLDA3, PHLDB1, PHRF1, PI4KA, PIAS1, PIAS3, PICALM, PICK1,
PIGS, PIH1D1, PIK3AP1, PIK3C2B, PIK3CA, PIK3CB, PIK3R1, PIK3R2, PIK3R3, PIK3R4, PIN1, PIP4K2A, PITPNA, PITPNB, PITPNM1, PKM, PKMYT1, PKN2, PKP3, PLA2G4A, PLA2G4B, PLAA, PLCB3, PLCG1, PLCL2,
PLEC, PLEK2, PLEKHA1, PLEKHA2, PLEKHA5, PLEKHA7, PLEKHF2, PLEKHG3, PLEKHH1, PLIN1, PLIN3, PLK1, PLLP, PLOD1, PLOD3, PLRG1, PLS1, PLS3, PMF1, PMVK, PNN, PNO1, PNP, PNPLA6, POGZ,
POLD1, POLD3, POLDIP2, POLDIP3, POLE, POLR1A, POLR1C, POLR1G, POLR2A, POLR2B, POLR2C, POLR2D, POLR2E, POLR2H, POLR2I, POLR3A, POLR3C, POLR3D, POLR3E, POLRMT, POP1, POP5, POTEE, PPA1, PPA2,
PPFIA1, PPIA, PPID, PPIG, PPIH, PPIL1, PPIL4, PPL, PPM1A, PPM1B, PPM1D, PPP1CB, PPP1CC, PPP1R10, PPP1R11, PPP1R12A, PPP1R13B, PPP1R13L, PPP1R15A, PPP1R15B, PPP1R16A, PPP1R18, PPP1R1B, PPP1R2, PPP1R21,
PPP1R26, PPP1R27, PPP1R35, PPP1R36, PPP1R37, PPP1R3B, PPP1R3C, PPP1R3D, PPP1R3E, PPP1R3G, PPP1R7, PPP1R8, PPP1R9A, PPP1R9B, PPP2CA, PPP2CB, PPP2R1A, PPP2R1B, PPP2R2A, PPP2R5E, PPP3CB, PPP4R3A, PPP5C, PPP6C, PPT1,
PRAF2, PRCC, PRDX1, PRDX2, PRDX3, PRDX6, PREX1, PREX2, PRICKLE1, PRICKLE3, PRKAA1, PRKAB1, PRKACA, PRKACB, PRKAG1, PRKAR1A, PRKAR2A, PRKCB, PRKCD, PRKDC, PRMT1, PRMT5, PRP4K, PRPF19, PRPF3,
PRPF31, PRPF4, PRPF40A, PRPF6, PRPF8, PRPS2, PRR16, PRR4, PRRC2A, PRRC2C, PRUNE1, PSAP, PSEN1, PSIP1, PSMA1, PSMA2, PSMA3, PSMA4, PSMA5, PSMA6, PSMA7, PSMB1, PSMB2, PSMB3, PSMB4,
PSMB5, PSMC1, PSMC2, PSMC3, PSMC4, PSMC5, PSMC6, PSMD1, PSMD11, PSMD12, PSMD13, PSMD14, PSMD2, PSMD3, PSMD4, PSMD6, PSMD7, PSMD9, PSME3, PSME4, PSMG1, PSMG2, PSPC1, PSTPIP2, PTBP1,
PTBP2, PTBP3, PTCD3, PTEN, PTGES2, PTGES3, PTK2, PTK2B, PTMA, PTOV1, PTP4A1, PTPA, PTPN1, PTPN11, PTPN12, PTPN13, PTPN14, PTPN18, PTPN23, PTPN6, PTPN9, PTPRJ, PTRH2, PUF60, PUM1,
PUM2, PURA, PUS1, PUS7, PWP1, PYCR1, PYCR3, QARS, QKI, RAB10, RAB11A, RAB11B, RAB13, RAB14, RAB15, RAB17, RAB18, RAB19, RAB1A, RAB1B, RAB20, RAB21, RAB23, RAB25, RAB2A,
RAB33B, RAB35, RAB3GAP1, RAB3GAP2, RAB43, RAB5A, RAB5B, RAB5C, RAB6A, RAB7A, RAB8A, RAB9A, RABAC1, RABEP1, RABL2A, RABL3, RABL6, RAC1, RAC2, RACGAP1, RACK1, RAD18, RAD21, RAD50, RADIL,
RAE1, RAF1, RALA, RALB, RALY, RAN, RANBP1, RANBP17, RANBP2, RANBP9, RANGAP1, RAP1A, RAP1B, RAP1GDS1, RAP2B, RAPGEF2, RAPGEF4, RAPGEF6, RARS1, RARS2, RASL11A, RASSF10, RASSF7, RASSF8, RASSF9,
RAVER1, RB1, RBBP4, RBBP5, RBBP6, RBBP7, RBM10, RBM12, RBM14, RBM15, RBM17, RBM19, RBM26, RBM27, RBM28, RBM3, RBM39, RBM4, RBM42, RBM45, RBM7, RBMX, RBX1, RCC1, RCC2,
RCOR1, RDX, RECQL, REPS1, RFC1, RFC2, RFC3, RFC4, RFC5, RFX1, RFX5, RHEB, RHOA, RHOF, RHOG, RHOT1, RHOT2, RIC8A, RIF1, RIGI, RIMBP2, RIMS1, RIN1, RING1, RINT1,
RIOK1, RMND1, RNF130, RNF17, RNF2, RNF32-DT, RNGTT, RNH1, RNMT, RNPEP, ROCK1, ROCK2, RORC, RPA1, RPA2, RPAP2, RPAP3, RPGRIP1L, RPL10, RPL10A, RPL11, RPL12, RPL13, RPL13A, RPL14,
RPL15, RPL17, RPL18, RPL18A, RPL19, RPL21, RPL22, RPL23, RPL23A, RPL24, RPL26, RPL26L1, RPL27, RPL27A, RPL28, RPL29, RPL3, RPL30, RPL31, RPL32, RPL35, RPL36, RPL36A, RPL36AL, RPL37A,
RPL38, RPL4, RPL5, RPL6, RPL7, RPL7A, RPL8, RPLP0, RPLP1, RPLP2, RPN1, RPN2, RPP30, RPP38, RPRD2, RPS10, RPS11, RPS12, RPS13, RPS14, RPS15, RPS15A, RPS16, RPS17, RPS18,
RPS19, RPS2, RPS20, RPS21, RPS23, RPS24, RPS25, RPS26, RPS27, RPS27L, RPS28, RPS29, RPS3, RPS3A, RPS4X, RPS4Y1, RPS4Y2, RPS5, RPS6, RPS6KA1, RPS6KA2, RPS6KA3, RPS6KA4, RPS6KA5, RPS6KB2,
RPS7, RPS8, RPS9, RPSA, RRAS, RRAS2, RRM1, RRP12, RRP1B, RRS1, RSF1, RSL1D1, RSU1, RTCA, RTCB, RTN3, RTRAF, RUFY1, RUVBL1, RUVBL2, RXRB, RYR1, RYR2, S100A10, S100A14,
S100A2, S100A7, S100A8, SACM1L, SACS, SAFB2, SAPCD2, SAR1A, SAR1B, SARNP, SARS1, SART1, SART3, SASS6, SAXO4, SCAF4, SCAF8, SCAMP1, SCAMP2, SCAMP3, SCAMP4, SCAP, SCARB2, SCCPDH, SCFD1,
SCFD2, SCP2, SCPEP1, SCRIB, SCYL1, SCYL2, SDAD1, SDCBP, SDF4, SDHA, SDHB, SEC22B, SEC23A, SEC23B, SEC24C, SEC31A, SEC31B, SEC61A1, SEC61B, SEC61G, SEC63, SEH1L, SEL1L, SELENBP1, SENP3,
SEPTIN10, SEPTIN11, SEPTIN14, SEPTIN2, SEPTIN7, SEPTIN8, SEPTIN9, SERBP1, SERPINB3, SERPINB4, SERPINB5, SERPINB8, SERPINH1, SET, SETD3, SETX, SF1, SF3A1, SF3A2, SF3A3, SF3B1, SF3B2, SF3B3, SF3B4, SF3B5,
SFI1, SFPQ, SFRP1, SFT2D2, SFT2D3, SFXN1, SFXN3, SGK3, SGO2, SGPL1, SH2D3A, SH2D4A, SH2D5, SH3BP1, SH3GL2, SH3GLB1, SH3GLB2, SH3PXD2A, SH3PXD2B, SH3RF2, SHB, SHC1, SHD, SHMT2, SHOC2,
SHROOM3, SIGMAR1, SIN3A, SIPA1, SIRPA, SIRT7, SKIC3, SKIC8, SKP1, SKP2, SLAIN2, SLC1A3, SLC1A5, SLC25A1, SLC25A11, SLC25A12, SLC25A13, SLC25A24, SLC25A3, SLC25A33, SLC25A4, SLC25A5, SLC25A6, SLC2A1, SLC30A9,
SLC3A2, SLC45A1, SLC7A14, SLC7A5, SLIRP, SLIT2, SLTM, SMAD1, SMAD2, SMAD4, SMAD5, SMAD6, SMAD7, SMAD9, SMAP2, SMARCA1, SMARCA2, SMARCA4, SMARCA5, SMARCAD1, SMARCB1, SMARCC1, SMARCC2, SMARCD1, SMARCE1,
SMC1A, SMC2, SMC3, SMC4, SMCHD1, SMN2, SMR3B, SMU1, SMURF2, SNAP23, SNAP25, SNAP29, SNAPC4, SNAPIN, SNCA, SNCAIP, SND1, SNF8, SNPH, SNRNP200, SNRNP40, SNRNP70, SNRPA, SNRPA1, SNRPB,
SNRPB2, SNRPC, SNRPD1, SNRPD2, SNRPD3, SNRPE, SNRPF, SNTB2, SNU13, SNUPN, SNW1, SNX1, SNX12, SNX13, SNX14, SNX15, SNX17, SNX18, SNX2, SNX27, SNX3, SNX4, SNX5, SNX6, SNX7,
SNX8, SNX9, SON, SORL1, SOS1, SOS2, SOX15, SPATA2, SPATS2L, SPC25, SPECC1, SPECC1L, SPEN, SPG7, SPINDOC, SPOCD1, SPRED1, SPRR2A, SPRR2B, SPRR2E, SPTAN1, SPTBN1, SPTBN2, SPTLC1, SQOR,
SQSTM1, SREK1, SRI, SRM, SRP14, SRP19, SRP54, SRP68, SRP72, SRP9, SRPK1, SRPK2, SRPRA, SRPRB, SRRM1, SRRM2, SRRT, SRSF1, SRSF11, SRSF2, SRSF3, SRSF4, SRSF5, SRSF6, SRSF7,
SRSF9, SSB, SSBP1, SSR4, SSRP1, SSUH2, ST13, STAB1, STAG1, STAG2, STAM, STAMBP, STAMBPL1, STARD10, STARD5, STARD7, STAT1, STAT3, STAT5A, STAT5B, STAT6, STAU1, STEAP3, STIP1, STK24,
STK38, STK39, STMN1, STOM, STOML2, STON2, STRAP, STUB1, STX12, STX16, STX17, STX18, STX1A, STX3, STX4, STX5, STX7, STXBP2, STXBP3, STXBP5, SUB1, SUCLG1, SUGT1, SUMO1, SUMO2,
SUMO3, SUN2, SUPT16H, SUPT4H1, SUPT5H, SUPV3L1, SURF4, SVIL, SWAP70, SYK, SYMPK, SYNCRIP, SYNE1, SYNE2, SYNJ1, SYNJ2BP, SYTL2, TAB1, TAF12, TAF15, TAF5L, TAF9, TAGLN2, TANC2, TAOK1,
TAOK3, TAP1, TAP2, TARDBP, TARS1, TBC1D1, TBC1D10B, TBC1D15, TBC1D17, TBC1D4, TBC1D9B, TBCB, TBL1XR1, TBL2, TCEAL1, TCERG1, TCOF1, TCP1, TDRD5, TEAD3, TEC, TECR, TELO2, TERF2, TF,
TFAM, TFB2M, TFG, TFPI, TFRC, TGFBR1, TGFBR2, TGFBRAP1, TGM2, THAP1, THBS1, THOC1, THOC2, THRAP3, TIA1, TIAL1, TICAM2, TIMM50, TJP1, TJP2, TK1, TKFC, TKT, TLN1, TLN2,
TM9SF1, TMED1, TMED10, TMED2, TMED7, TMED9, TMEM109, TMEM132C, TMEM132D, TMEM214, TMEM225, TMEM33, TMOD2, TMOD3, TMPO, TNFAIP2, TNFAIP8, TNFRSF1A, TNK1, TNKS, TNPO1, TNPO2, TNRC6B, TOE1, TOM1,
TOMM34, TOP1, TOP2A, TOP2B, TOR1AIP1, TOX4, TP53, TP53BP2, TPBG, TPD52, TPD52L2, TPI1, TPM1, TPM2, TPM3, TPP1, TPR, TPRN, TPX2, TRA2B, TRAP1, TRAPPC3, TRAPPC4, TRAPPC5, TRIM11,
TRIM21, TRIM24, TRIM25, TRIM28, TRIM29, TRIM42, TRIP12, TRIP13, TRMT112, TRMT1L, TRMT2A, TRMT6, TRMT61A, TRPC4AP, TRRAP, TRUB1, TSC1, TSC2, TSG101, TSKS, TSLIG2, TSLIG3A, TSLIG3B, TSN, TSPAN8,
TSR1, TTC19, TTC27, TTC39B, TTC9C, TTI1, TTK, TTLL12, TTYH2, TUBA1A, TUBA1B, TUBA1C, TUBA3E, TUBA4A, TUBA8, TUBAL3, TUBB, TUBB1, TUBB2A, TUBB3, TUBB4A, TUBB4B, TUBB6, TUBB8, TUBG1,
TUBGCP2, TUBGCP3, TUBGCP4, TUFM, TUSC3, TWF1, TXLNA, TXLNG, TXN, TYMP, TYMS, U2AF1, U2AF2, U2SURP, UBA1, UBA5, UBA52, UBA7, UBAP2L, UBB, UBC, UBE2L3, UBE2M, UBE2N, UBE2NL,
UBE2O, UBE2Q1, UBE2S, UBE2Z, UBE3C, UBL4A, UBL5, UBN1, UBQLN1, UBQLN2, UBR2, UBR4, UBR5, UBTF, UBXN1, UCHL3, UCHL5, UCK2, UFL1, UHRF1, ULK1, ULK3, UMPS, UNC45A, UNC93B1,
UPF1, UPF2, UQCRC2, URGCP, URI1, USE1, USH1C, USO1, USP10, USP11, USP15, USP24, USP34, USP39, USP48, USP7, USP8, USP9X, UTP14A, UTP18, UTP3, VAC14, VAMP1, VAMP2, VAMP3,
VAMP7, VAMP8, VANGL1, VAPA, VAPB, VARS1, VARS2, VASP, VAV2, VAV3, VCAM1, VCL, VCP, VDAC1, VDAC2, VDR, VIM, VIPAS39, VPS11, VPS16, VPS18, VPS25, VPS26A, VPS28, VPS29,
VPS33A, VPS33B, VPS35, VPS36, VPS37B, VPS39, VPS45, VPS4A, VPS4B, VPS51, VPS52, VPS54, VRK1, VSNL1, VTA1, VTI1A, VTN, WAPL, WASF2, WASH2P, WASHC2A, WASHC4, WASHC5, WASL, WBP11,
WBP2, WBP4, WDFY1, WDFY3, WDR18, WDR33, WDR36, WDR44, WDR5, WDR6, WDR77, WDR81, WDR82, WEE1, WIPF1, WIPF2, WIPF3, WIZ, WLS, WNK1, WRN, WRNIP1, WWOX, WWP1, WWP2,
WWTR1, XPO1, XPO4, XPO5, XPO6, XPO7, XPOT, XRCC4, XRCC5, XRCC6, XRN1, XRN2, YAP1, YARS1, YARS2, YBEY, YBX1, YBX3, YEATS4, YES1, YIF1A, YKT6, YLPM1, YTHDC2, YTHDF2,
YTHDF3, YWHAB, YWHAE, YWHAG, YWHAH, YWHAQ, YWHAZ, YY1, ZBTB11, ZBTB38, ZBTB7C, ZC3H11A, ZC3H15, ZC3H4, ZC3HAV1, ZC3HC1, ZCCHC3, ZCCHC8, ZCCHC9, ZDBF2, ZFP91, ZFPL1, ZFR, ZFYVE1, ZFYVE16,
ZFYVE9, ZMPSTE24, ZNF121, ZNF281, ZNF326, ZNF638, ZNF787, ZNF827, ZRANB2, ZSWIM3, ZW10, ZWILCH, ZWINT, ZYX

Gene set: PPP1CA
protein phosphatase 1, catalytic subunit, alpha isozyme. The protein encoded by this gene is one of the three catalytic subunits of protein phosphatase 1 (PP1). PP1 is a serine/threonine specific protein phosphatase known to be involved in the regulation of a variety of cellular processes, such as cell division, glycogen metabolism, muscle contractility, protein synthesis, and HIV-1 viral transcription. Increased PP1 activity has been observed in the end stage of heart failure. Studies in both human and mice suggest that PP1 is an important regulator of cardiac function. Mouse studies also suggest that PP1 functions as a suppressor of learning and memory. Three alternatively spliced transcript variants encoding different isoforms have been found for this gene. [provided by RefSeq, Jul 2008] (NCBI Entrez Gene Database, 5499)
Link: http://www.ncbi.nlm.nih.gov/gene/5499
